Signature: Stomach_Yang05_96genes
Species: Homo sapiens
Database: GeneSigDB
Description: Table 2 Amplified genes in chromosome 20 of gastric cancer
Tissue: Stomach
Study organism: Human
Platform: Custom cDNA Array
Source paper: PMID 15701848, Table21

Genes (95):
ADA, ADNP, ARFGEF2, ATP5F1E, ATP9A, ATRN, BMP7, CBFA2T2, CDC25B, CDS2, CEBPB, CRLS1, CRNKL1, CST3, CYP24A1, DEFB123, DNMT3B, DPM1, DSTN, DTD1, EDN3, FAM209B, FLRT3, GNAS, HAO1,
HCK, HNF4A, IDH3B, ITCH, KCNB1, KCNG1, L3MBTL1, LSM14B, MAFB, MAPRE1, MKKS, MOCS3, MTG2, NANP, NCOA3, NCOA6, NFATC2, NSFL1C, OSER1, PCMTD2, PCNA, PDYN, PHF20, PI3, PIGT,
PKIG, PLCB1, PLTP, PPP1R16B, PPP1R3D, PRNP, PSMA7, PTGIS, PTK6, PTPN1, PTPRA, PYGB, RAB5IF, RAE1, RALGAPB, RASSF2, RBM12, RNF114, RNF24, ROMO1, RPS21, SDCBP2, SEC23B, SEMG1, SEMG2,
SIRPA, SLC13A3, SLC23A2, SLC35H1, SLPI, SNTA1, SOX12, SPATA2, SPO11, SRC, STK35, STK4, STX16, TCEA2, TCFL5, UBOX5, XRN2, ZMYND8, ZNF217, ZSWIM1
